microRNA set: negative regulation of triglyceride catabolic process (GO:0010897)
Species: Homo sapiens
Database: miEAA, GO Annotations indirect mature

microRNAs (58):
- hsa-miR-509-3-5p
- hsa-miR-6783-3p
- hsa-miR-378g
- hsa-miR-4793-3p
- hsa-miR-1184
- hsa-miR-505-3p
- hsa-miR-6849-3p
- hsa-miR-939-3p
- hsa-miR-3190-5p
- hsa-miR-10a-5p
- hsa-miR-548c-3p
- hsa-miR-4432
- hsa-miR-6729-5p
- hsa-miR-34a-3p
- hsa-miR-6720-5p
- hsa-miR-5583-3p
- hsa-miR-5699-3p
- hsa-miR-4271
- hsa-miR-339-5p
- hsa-miR-4649-5p
- hsa-miR-6864-3p
- hsa-miR-4252
- hsa-miR-766-3p
- hsa-miR-4674
- hsa-miR-6732-3p
- hsa-miR-6852-5p
- hsa-miR-508-5p
- hsa-miR-661
- hsa-miR-4437
- hsa-miR-769-5p
- hsa-miR-4684-5p
- hsa-miR-4486
- hsa-miR-6895-3p
- hsa-miR-4284
- hsa-miR-3926
- hsa-miR-6890-3p
- hsa-miR-6512-3p
- hsa-miR-1229-3p
- hsa-miR-7703
- hsa-miR-1304-3p
- hsa-miR-127-5p
- hsa-miR-548s
- hsa-miR-6818-3p
- hsa-miR-3672
- hsa-miR-1343-3p
- hsa-miR-10b-5p
- hsa-miR-4418
- hsa-miR-509-5p
- hsa-miR-593-3p
- hsa-miR-451b
- hsa-miR-3613-3p
- hsa-miR-4696
- hsa-miR-4421
- hsa-miR-24-3p
- hsa-miR-7156-3p
- hsa-miR-4267
- hsa-miR-6742-3p
- hsa-miR-4786-5p
